Gene set: PRPS2
Species: Homo sapiens
Database: Harmonizome dataset Pathway Commons Protein-Protein Interactions
Description: phosphoribosyl pyrophosphate synthetase 2. This gene encodes a phosphoribosyl pyrophosphate synthetase that plays a central role in the synthesis of purines and pyrimidines. The encoded protein catalyzes the synthesis of 5-phosphoribosyl 1-pyrophosphate from ATP and D-ribose 5-phosphate. Alternate splicing results in multiple transcript variants. [provided by RefSeq, Mar 2010] (NCBI Entrez Gene Database, 5634)
Link: http://www.ncbi.nlm.nih.gov/gene/5634
Set type: interacting protein
Association: protein-protein associations from low-throughput or high-throughput protein-protein interaction data
Measurement: association by data aggregation

Genes (583):
TKFC, ANXA11, COPB1, FLOT2, YWHAG, AP3S1, DIMT1, RAB5B, SRSF9, EFTUD2, SNRNP70, EIF3B, PRKDC, MYO1F, NOP58, FEN1, BAG6, RPS10, PRPSAP1, NUP155, MVB12A, GLMN, MYH10, SUPT16H, IPO5,
RPL7, PLIN3, CAPZA1, FNTB, NADSYN1, ACACA, STARD10, PDCD5, MYH14, NPM1, MDN1, SYNCRIP, FASN, PDXK, CUL2, UNC45A, ACLY, PHGDH, TFAM, PRKCA, ENO1, VAC14, AIMP2, GLRX3, KRT5,
PPP1CA, ATP5F1C, ALDH1B1, SMG1, MRTO4, DDX47, IPO4, PDLIM5, PSMB1, STAT3, RPS7, RPL21, GTPBP4, PKM, HSPG2, RPA2, RTRAF, STX4, LSM12, CORO1B, ANP32B, ACTBL2, GSTO1, PPID, ZYX,
TPM3, TMPO, VCL, ATP6V1B2, MAP4, RTCB, UBE2N, ACTN4, ARCN1, HMGB1, GSTK1, AIMP1, COPS5, FERMT3, SEPTIN2, RPS25, MYH9, EIF4A1, CNOT1, SRP68, MPP1, MRPS23, MACF1, TPR, EPB41,
MROH1, IGF2R, SCP2, BAG3, HSPA1B, XPOT, EZR, COPS3, H2BC12L, POLR1C, PELP1, SUB1, AGR2, CSNK2A1, ASAH1, KIF5B, ALYREF, ITGB1, RPL35, FLOT1, PAFAH1B2, RPL4, ACTA2, ILK, KRT10,
PSMA2, RPS15, CCT2, H2AC1, UBA1, CORO1C, KPNB1, VASP, YWHAZ, NAPG, PRDX6, PFKP, RPA1, SEC61B, EEF1B2, CBS, WDR11, SEC23A, RPLP2, NDUFA2, PPP2R1A, PFKFB2, CSNK2B, PSMG1, GNAI3,
CLNS1A, NHP2, PDIA3, PSMB5, EPS15, DNM2, RBM12, PAICS, KANK2, PSMG2, EXOC4, CELF2, LCP1, ECPAS, MAPK8, PRMT1, SMAP2, SND1, MYO1E, SRI, ACTB, RNH1, IGF2BP3, IDI1, PRDX1,
DSTN, ST13P4, IQGAP2, CCT4, ABCF1, NDUFA5, EPB41L2, RPL12, LRBA, MAX, PDHB, RPL10A, PLA2G4A, RAC2, CNN2, FLNA, RACK1, YWHAQ, PRKCB, DNAAF5, ACTR3, VPS35, ATP5F1B, TTLL12, KIDINS220,
H1-5, CSE1L, PCBP1, RPL27A, FAU, RPS16, PDIA6, PRMT5, RSU1, LAP3, AP2M1, ARHGAP1, CLTC, SSBP1, SEC23B, SF3A3, FIG4, STAT1, ANXA2, LTN1, PUF60, BMP2K, MCM6, COPS2, GPN1,
USP39, ITGAV, COPG1, PSMD4, PSMA5, KRT1, RCC1, C11orf58, DDX6, SUMO2, RPL24, ACSS2, EMG1, SERBP1, CBX3, COMT, LGALS4, TLN1, RPL5, COPS8, RPL15, EHD1, SNRPE, RPL28, HNRNPDL,
TRAP1, SET, SNRPB, CLTB, SSB, COPS7A, TALDO1, SLC3A2, SF1, CAPZB, GNE, CAPZA2, PPP2CA, RPL8, XRCC5, BZW2, SRSF1, PA2G4, ANXA1, YBX1, NCKAP1, RPL14, MYL6B, CKAP5, FUBP1,
RPL23A, CES2, PDCD10, ARHGEF1, ELAVL1, NDUFA9, PCNA, ST13, EIF2S3, COPS6, RAP1B, HNRNPK, DDX18, OLA1, ERLIN2, CASP3, EIF5B, MYO1C, SIPA1, STIP1, TTC9C, ARFGEF2, ZW10, GALE, STOM,
COG1, GAR1, DHX15, PFKL, DLD, SCRIB, RAB11B, SRSF3, MYL4, BROX, H2BC11, SPTBN1, ACOT13, MRPS6, TUBB4B, BABAM2, VAPA, CPSF6, TNPO1, FDFT1, RCC2, CAP1, SRP72, PPIA, UBE2M,
BAG2, ACTG1, DCTN2, PYGB, IMPDH2, SNAP23, CPSF7, HUWE1, COPA, MCM3, TUBB6, YTHDF2, ALDOA, BZW1, PGK1, VSNL1, EPN1, CLTA, MYH11, ATP5F1A, AKR1C1, IQGAP3, NACA, COPS4, CLIC5,
UBXN1, SNRPD3, DTYMK, NARS1, TK1, MSN, PTER, PLEK2, FANCD2, AFDN, ANXA7, NAP1L1, RPL13A, SEC22B, GTF2I, PLS1, FANCI, RAN, YES1, PDAP1, NTPCR, MCM2, ARF1, DDX1, CLTCL1,
ARHGDIB, GDI2, YWHAB, AP2A1, NAT10, AARS1, RPN1, ARPC4, MYL6, COPG2, MRPS28, PPIB, MYL12B, MX1, ATP6V1H, MYC, HNRNPH2, SLC25A1, SEPTIN9, HADHA, RUVBL2, SNU13, GAPDH, PTGES3, C1QBP,
POLR2C, COASY, ARF6, LGALS1, MAPRE1, COG6, DHX30, NDUFS3, MYO1B, XPO1, RAE1, SUPT5H, STXBP3, NECAP2, ITGA4, SAR1A, TTC39B, TPT1, FSCN1, DYNC1H1, AP2A2, UBE2O, RAB7A, OXSR1, COG4,
EIF3K, ESYT1, APOBEC3C, CAPG, PRDX3, QKI, ITGA5, PSMB2, TKT, SEC24C, ACTN1, COPE, PRPF4, COPZ1, NUP205, YWHAE, H2AZ2, KRT2, CPNE1, RPS26, SERPINB6, BPNT1, RALY, KNTC1, MRPS34,
CYFIP1, MRPL13, TFRC, COPS7B, IQGAP1, MDH2, ARRB1, XPO5, SRP14, MINPP1, KRT18, PFKM, SMCHD1, YWHAH, FARSB, GART, XRCC6, LRRC59, PHB1, PICALM, GMPS, CFL1, HNRNPF, MAP7, RPS23,
GPA33, LDHA, RPL6, RAB10, NEDD4, STON2, CUL4A, UBQLN1, PIP4K2C, ARMC9, DAB2, NUCLEOLIN, SNX2, PRPF19, SEPTIN7, GLUD1, ELMO1, CUL3, MAPK3, HSPA5, PGAM5, ESYT2, RPS24, KLC4, PSMA6,
ANPEP, LASP1, PRPS1, RPL29, SGTA, RMC1, PLCD3, SPTAN1, CAND1, DNAJB1, KRT31, NAA15, EEF2, TGM2, SERPINB1, CD9, DIAPH1, RAB5C, FN1, NUP210, PSMC6, TP53I3, ARPC3, COPB2, USP15,
SNRPA, NDUFV2, CCT5, RAC1, QARS, CLIC2, CCDC22, PSMD11, PSMB3, RPL31, VPS26A, NCBP1, EIF4H, RAP2B, RPL36, TAGLN2, OSBP, FUS, PDCD6, VPS28, TRIM28, KARS1, HDAC1, ARL2, UBC,
MYO6, TARS1, NAPA, EIF5, FLNC, EIF3F, FLNB, UBE2L3, RAB11A, ILF3, AP2B1, RBBP4, DRG1, PI4KA, PPAT, AHNAK, U2AF1, KPNA2, HMGA1, RAB35, HMGB2, STRN3, AP1B1, EFHD2, LDHB,
SF3B1, ACSL4, XPO7, GDI1, CACYBP, PSMD13, G6PD, CIAO2A
